Organism: Homo sapiens
Source: Enrichr library Tabula Sapiens
Set type: marker genes of a cell type
Resource: https://tabula-sapiens-portal.ds.czbiohub.org/

Genes (101):
- RPS15A (ribosomal protein S15a)
- VIM (vimentin)
- TMSB4X (thymosin beta 4 X-linked)
- TAGLN (transgelin)
- ANXA1 (annexin A1)
- LGALS1 (galectin 1)
- MT-ND4 (mitochondrially encoded NADH dehydrogenase 4)
- IGFBP6 (insulin like growth factor binding protein 6)
- RPL37 (ribosomal protein L37)
- MGP (matrix Gla protein)
- CD9 (CD9 molecule)
- RPS19 (ribosomal protein S19)
- PLP1 (proteolipid protein 1)
- ADIRF (adipogenesis regulatory factor)
- RPS4X (ribosomal protein S4 X-linked)
- RPS9 (ribosomal protein S9)
- RPS13 (ribosomal protein S13)
- RPS18 (ribosomal protein S18)
- IFITM3 (interferon induced transmembrane protein 3)
- MT-ND1 (mitochondrially encoded NADH dehydrogenase 1)
- SPARCL1 (SPARC like 1)
- RPL19 (ribosomal protein L19)
- RPS3A (ribosomal protein S3A)
- ACTA2 (actin alpha 2, smooth muscle)
- RGCC (regulator of cell cycle)
- RPL28 (ribosomal protein L28)
- MT2A (metallothionein 2A)
- MYL6 (myosin light chain 6)
- RPS8 (ribosomal protein S8)
- S100A10 (S100 calcium binding protein A10)
- RPL5 (ribosomal protein L5)
- MT-CO1 (mitochondrially encoded cytochrome c oxidase I)
- RPL41 (ribosomal protein L41)
- RPS16 (ribosomal protein S16)
- MT-CO3 (mitochondrially encoded cytochrome c oxidase III)
- RPS27 (ribosomal protein S27)
- TMSB10 (thymosin beta 10)
- TIMP1 (TIMP metallopeptidase inhibitor 1)
- B2M (beta-2-microglobulin)
- RPL32 (ribosomal protein L32)
- GPM6B (glycoprotein M6B)
- MT-ND2 (mitochondrially encoded NADH dehydrogenase 2)
- RPL36 (ribosomal protein L36)
- RPL11 (ribosomal protein L11)
- PTMA (prothymosin alpha)
- FAU (FAU ubiquitin like and ribosomal protein S30 fusion)
- S100B (S100 calcium binding protein B)
- CST3 (cystatin C)
- MT1G (metallothionein 1G)
- MT-ND3 (mitochondrially encoded NADH dehydrogenase 3)
- RPL8 (ribosomal protein L8)
- MYL12B (myosin light chain 12B)
- RPL12 (ribosomal protein L12)
- RPLP1 (ribosomal protein lateral stalk subunit P1)
- FTL (ferritin light chain)
- RPS7 (ribosomal protein S7)
- RPL14 (ribosomal protein L14)
- RPL13A (ribosomal protein L13a)
- ITM2B (integral membrane protein 2B)
- RPL18A (ribosomal protein L18a)
- RPL21 (ribosomal protein L21)
- APOE (apolipoprotein E)
- CD81 (CD81 molecule)
- PTGDS (prostaglandin D2 synthase)
- RPL35A (ribosomal protein L35a)
- ACTG1 (actin gamma 1)
- FTH1 (ferritin heavy chain 1)
- RPL3 (ribosomal protein L3)
- S100A6 (S100 calcium binding protein A6)
- NACA (nascent polypeptide associated complex subunit alpha)
- RPLP2 (ribosomal protein lateral stalk subunit P2)
- RPS15 (ribosomal protein S15)
- CCL18 (C-C motif chemokine ligand 18)
- RPL15 (ribosomal protein L15)
- RPS2 (ribosomal protein S2)
- RPS6 (ribosomal protein S6)
- MT-ATP6 (mitochondrially encoded ATP synthase 6)
- RPS3 (ribosomal protein S3)
- RPL39 (ribosomal protein L39)
- CALM2 (calmodulin 2)
- TPT1 (tumor protein, translationally-controlled 1)
- MT-CO2 (mitochondrially encoded cytochrome c oxidase II)
- CLU (clusterin)
- RPS27A (ribosomal protein S27a)
- RPL18 (ribosomal protein L18)
- RPS14 (ribosomal protein S14)
- EEF1A1 (eukaryotic translation elongation factor 1 alpha 1)
- RPL7A (ribosomal protein L7a)
- RPS23 (ribosomal protein S23)
- TIMP3 (TIMP metallopeptidase inhibitor 3)
- MT-CYB (mitochondrially encoded cytochrome b)
- RPL29 (ribosomal protein L29)
- EIF1 (eukaryotic translation initiation factor 1)
- RPL34 (ribosomal protein L34)
- RPL37A (ribosomal protein L37a)
- TXNIP (thioredoxin interacting protein)
- H3-3B (H3.3 histone B)
- RPS24 (ribosomal protein S24)
- RPL9 (ribosomal protein L9)
- RPL30 (ribosomal protein L30)
- RPS11 (ribosomal protein S11)

Set: Lung-myofibroblast Cell
